nitric oxide mediated signal transduction (GO:0007263)
Gallus gallus, miEAA, GO Annotations indirect mature

microRNAs (1):
- gga-miR-2131-5p
